# ASH1L (ASH1 like histone lysine methyltransferase)

Organism: Homo sapiens
Source: ChEA3 tissue library, fibroblast
Content: genes co-expressed with the factor in samples of this tissue

Co-expressed genes (300):
WDFY3, BIRC6, HERC1, BLTP1, DST, MYCBP2, SBF2, APC, MED13, KMT2C, TAOK1, SYNE1, SECISBP2L, TET2, RALGAPA1, KMT2A, KIDINS220, RUFY3, CEP350, CEP85L, AFF4, UBR5, HECTD1, DICER1, UTRN,
RANBP2, SPTBN1, PCM1, AKAP11, ANKRD17, CLASP2, ZDBF2, HIVEP2, MYT1L, PHF3, NCOA1, MIA3, PIK3R1, ARHGEF12, MGA, ZNF609, REV3L, AKAP9, LNPEP, ZC3H6, NBEA, RC3H2, RLIM, HECTD4, KIF1B,
FOXK1, TMOD2, XPR1, GPRIN3, VPS13D, SPG11, ROBO1, BCL2L1, BRAF, CHD9, RLF, DDX6, UBR4, ZBTB37, HELZ, CRY2, CSRNP3, NRSN1, NF1, KIF5C, RALGAPB, IGF1, RORA, FAT4, CLTC,
FAT1, VPS13C, GRM5, MED13L, NCAM2, TTBK1, SMG1, NBAS, ZZEF1, GOLGB1, AP000769.1, DCLK1, PCNX1, SF3B1, DUSP8, RGPD5, PDE4DIP, BLOC1S6, CLASP1, MATR3, MACF1, RGPD8, CDR1, DYNC1H1, SCAF8,
KRTAP5-2, SNAP25, DUSP26, LMTK2, TBC1D8B, GIGYF2, FBXW7, DMXL1, MYO5A, ITPR1, ZRANB1, HLF, VPS13B, RARB, PPM1L, DIP2B, SRGAP3, ZNF91, TCF20, ARHGAP5, CAMK4, WAC, SLC23A2, SPTAN1, NSD3,
CHD8, TRPS1, KIAA0513, AP1G1, NCOA3, TNKS, PEG10, NEDD4, SYP, R3HDM2P1, PTPN4, EXOC4, TMEM45A, SNAP91, MAP3K10, CPEB4, NCOR1, DDR2, PHC3, RRAGD, SETX, CHD6, RIMBP2, SMCR8, USP32,
CNTN1, KIAA1328, ANK2, PCSK1N, HIPK3, SLC8A1, CEP170, FAT3, UBR1, ZFR, PSD3, MIPOL1, AC012078.2, PPP1R12B, BOD1L1, OGA, MYO1B, DDX17, YTHDC1, PEAK1, SLF2, SMARCC2, FEM1B, BDP1, CHD2,
ZC3H11A, MPDZ, GOLGA4, TRIM9, NRXN2, ALMS1, SFPQ, PRICKLE2, HOXA9, WDR7, ZBTB4, LYST, KDM5B, RABEP1, ATM, ZNF776, TCF4, PLCXD2, HEATR5B, MTCL3, LIN7A, BAZ2B, DDX24, ADGRB3, TOGARAM1,
MTOR, LATS1, KPNA5, TPR, AVL9, CH17-472G23.4, LRP1B, DOCK3, SCD5, NFAT5, FBXL21P, SLC4A10, HUWE1, CHST11, CCDC88A, ZFYVE26, TNRC6B, PUM1, RSF1, ATG2B, GPATCH2L, HAPSTR1, TULP4, SMG1P1, MAML2,
MORC4, ABCD2, CAMSAP2, ATXN1, PRSS12, XRN1, FTO, PIKFYVE, VCPIP1, EIF4G3, DYRK1A, BRWD1, HIPK1, NRIP1, GRIA2, SCRT1, ARHGAP32, ARHGAP20, SETD2, NSD1, GASK1B, DLX1, CYFIP2, SCAMP5, PRRC2C,
COL25A1, DLX2, MBD5, GTPBP1, CLCN4, TANC1, SESN3, TRIP12, BRSK1, SOD2, USP24, STMN4, NAV3, MON2, JMY, ATP9A, FRK, NOPCHAP1, RNF169, PDE3A, MKLN1, ATAD2B, SACS, MTMR9, ARFGEF1,
CREBRF, UBR3, PPFIA2, GUCY1A2, NUFIP2, ZFAT, ZBTB40, KLHL11, GAPVD1, SPIRE1, APPBP2, ATRNL1, AAK1, FOXO3, BRD2, BTAF1, UBC, LCOR, KBTBD11, ZNF292, DOK6, CDK13, TSHZ2, KALRN, LAMA4
